Organism: Homo sapiens
Source: miEAA, GO Annotations indirect mature

microRNAs (125):
hsa-miR-6845-3p hsa-miR-4279 hsa-miR-324-5p hsa-miR-363-5p hsa-miR-6780a-5p hsa-miR-192-3p hsa-miR-378a-5p hsa-miR-301a-3p hsa-miR-615-3p hsa-miR-588 hsa-miR-6821-3p hsa-miR-1226-3p hsa-miR-4436b-5p hsa-miR-4701-5p hsa-miR-6771-5p hsa-miR-590-3p hsa-miR-193b-3p hsa-miR-4722-5p hsa-miR-6873-3p hsa-miR-6745 hsa-miR-130a-3p hsa-miR-6833-3p hsa-miR-190a-3p hsa-miR-149-3p hsa-miR-4768-5p
hsa-miR-764 hsa-miR-134-5p hsa-miR-4722-3p hsa-miR-183-5p hsa-miR-5000-3p hsa-miR-1976 hsa-miR-484 hsa-miR-34a-5p hsa-miR-6785-5p hsa-miR-4763-5p hsa-miR-4728-5p hsa-miR-1290 hsa-miR-3118 hsa-miR-5011-3p hsa-miR-3117-5p hsa-miR-30c-1-3p hsa-miR-4671-3p hsa-miR-7106-5p hsa-miR-320a-3p hsa-miR-8076 hsa-miR-6505-5p hsa-miR-513b-5p hsa-miR-106b-3p hsa-miR-5011-5p hsa-miR-4681
hsa-miR-124-3p hsa-miR-3934-5p hsa-miR-6799-5p hsa-miR-450a-1-3p hsa-miR-30b-3p hsa-miR-6727-3p hsa-miR-4524b-3p hsa-miR-331-3p hsa-miR-6788-5p hsa-miR-4282 hsa-miR-4704-5p hsa-miR-125b-2-3p hsa-miR-106b-5p hsa-miR-92b-3p hsa-miR-130b-3p hsa-miR-6746-5p hsa-miR-6513-5p hsa-miR-744-5p hsa-miR-4482-3p hsa-miR-138-2-3p hsa-miR-3119 hsa-miR-296-3p hsa-miR-1286 hsa-miR-15a-5p hsa-miR-30c-2-3p
hsa-let-7b-5p hsa-miR-525-5p hsa-miR-7159-3p hsa-miR-122-3p hsa-miR-4436a hsa-miR-4735-5p hsa-miR-5007-3p hsa-miR-23a-5p hsa-miR-887-5p hsa-miR-6790-3p hsa-miR-6883-5p hsa-miR-6779-5p hsa-miR-301b-3p hsa-miR-4517 hsa-miR-3190-5p hsa-miR-6083 hsa-miR-4768-3p hsa-miR-4666b hsa-miR-627-3p hsa-miR-5002-3p hsa-miR-4295 hsa-miR-6089 hsa-miR-3913-5p hsa-miR-8055 hsa-miR-1197
hsa-miR-4457 hsa-miR-3689a-3p hsa-miR-335-3p hsa-miR-323b-3p hsa-miR-3689c hsa-miR-1273h-5p hsa-miR-5690 hsa-miR-4775 hsa-miR-4506 hsa-miR-1277-5p hsa-miR-3122 hsa-miR-6747-3p hsa-miR-23b-5p hsa-miR-6080 hsa-miR-6778-3p hsa-miR-3689b-3p hsa-miR-5001-3p hsa-miR-129-5p hsa-let-7e-5p hsa-miR-520a-5p hsa-miR-6894-3p hsa-miR-454-3p hsa-miR-766-3p hsa-miR-3666 hsa-miR-125a-3p

microRNA set: tRNA processing (GO:0008033)
